Organism: Homo sapiens
Source: miEAA, miRPathDB Reactome mature

microRNAs (5):
hsa-miR-378j, hsa-miR-148a-3p, hsa-miR-4506, hsa-miR-6839-5p, hsa-miR-34a-5p

microRNA set: Release of apoptotic factors from the mitochondria
